Transcription factor: SKI (SKI proto-oncogene)
Species: Homo sapiens
Database: ChEA3, ARCHS4 co-expression library
Content: the 300 genes whose expression follows the factor's most closely across public RNA-seq samples

Co-expressed genes (300):
CIC, ATN1, PRR12, PRRC2A, ZC3H7B, PIP5K1C, MINK1, SBF1, PKD1, TAOK2, DAB2IP, PPP1R9B, SCAF1, CDC42BPB, ATXN7L3, GNB1, BTBD2, PRRC2B, CLSTN1, NCOR2, MPRIP, UPF1, MLLT1, SRRM2, MAPK8IP3,
LENG8, ERF, SNRNP70, INTS1, PKD1P1, U2AF2, NACC1, NFIX, PPP1R12C, MAP7D1, PRKCSH, BCL9L, TNRC18, ABL1, REXO1, HNRNPUL1, PRKACA, PTPN23, TMEM259, PBX2, ZNF865, ZDHHC8, BAG6, MYH9, KMT2D,
TLE5, SELENON, SF1, LRP1, NFE2L1, ADD1, PLEKHM2, KDM5C, MEGF8, ACAP3, MTSS2, APP, FBXL19, NDST1, FAM168B, PLCG1, ANKRD52, CNOT12, SUPT6H, ZBTB4, PCNX3, WIZ, INPPL1, KMT2B, CSNK1G2,
NEURL4, FBRS, GIT1, TFE3, FBRSL1, WDTC1, DNAJC5, DVL1, SREBF2, TIMP2, PPP3R1, GSK3A, GANAB, CENPB, SYNGAP1, SPTAN1, ACIN1, CEP170B, EEF2, MAP4, ZNF512B, PKN1, TBC1D9B, ZMIZ2, SEC16A,
SCRIB, PNPLA6, ARHGEF17, SRCAP, CTIF, TNPO2, ARHGDIA, MXD4, ARHGEF11, KLC2, AKT1, LZTS2, TRIM8, ANAPC2, TLN1, DNAJB2, SH3BP5L, LTBP3, NLGN2, CAMKK2, STRN4, HNRNPUL2, MTCL2, INF2, HNRNPL,
FLNA, PLXNB2, TMEM184B, TSPAN9, HCFC1, NELFB, CHD3, UBTF, ULK1, MTA1, ARF3, CAMTA2, CARM1, GIGYF1, NUCB1, ADGRA2, MLLT6, CALM3, RAI1, HNRNPUL2-BSCL2, PACS1, DNM2, KLF16, ATXN2L, SDF4,
DYNLL2, ARHGEF25, PHRF1, LLGL1, LAMB2, PPP6R1, SLC12A4, NFIC, FAM168A, LRP3, ARHGEF2, DCTN1, POM121, MRC2, RERE, ARHGAP35, IQSEC1, ZSWIM8, ADGRL1, MEF2D, YWHAG, SF3A1, ZNF598, TOM1L2, DGCR2,
COL18A1, GTF3C1, SZRD1, SH3PXD2A, MYO1C, TRIM28, CLSTN3, ARFGAP1, MAZ, TNS2, SUN2, GNB2, ZFAND3, LASP1, SORBS3, NACC2, CAPN15, SEPTIN9, SH3GL1, CD81, AP3D1, HDAC7, CHERP, KIF1C, CNTNAP1,
ACTN4, ABR, CHPF2, AP2A1, MYO9B, GRINA, KLF13, PIEZO1, TNK2, EIF4G1, COL6A2, SBNO2, GLYR1, NMTRS-TGA3-1, IGHD1-1, IGHD1-14, IGHD1-20, IGHD1-26, IGHD1-7, IGHD1OR15-1A, IGHD1OR15-1B, IGHD2-21, IGHD4-11, IGHD4-17, IGHD4-23,
IGHD4-4, IGHD4OR15-4A, IGHD4OR15-4B, IGHD5-12, IGHD5-18, IGHD5-24, IGHD5-5, IGHD5OR15-5A, IGHD5OR15-5B, IGHD6-13, IGHD6-19, IGHD6-25, IGHD6-6, IGHD7-27, IGHVIII-22-2, TRBD1, TRDD1, TRDD2, TRDD3, GATAD2A, ELOCP4, TRIM60P10Y, CBX7, RAVER1, GNAI2,
PRPF8, RAPGEF1, SYMPK, TSPY21P, IGHD3OR15-3A, IGHD3OR15-3B, FKBP10, COL6A1, RAB35, ELOCP13, ABHD17A, ZNF358, TTYH3, KRTAP5-14P, SMG5, YWHAEP2, HIRA, TSPY16P, LTBP4, MARK2, PRPF19, IRF2BP1, MTND3P3, CLIP2, DGKZ,
NOP9, PI4KA, ELOCP9, MOGS, IGHD2OR15-2A, IGHD2OR15-2B, PTPRS, GDI1, BCL2L2, CDY8P, DVL3, KIFC2, PLXND1, BLTP2, LSM14B, ECE1, DCAF15, PLEC, DAZAP1, FSCN1, CPSF1, CPSF7, ABCA2, TRAF7, CSNK1D
